Organism: Bos taurus
Source: Gene Ontology annotations
Aspect: biological process
Evidence codes: IBA biological aspect of ancestor; IEA electronic annotation; ISS sequence or structural similarity

Genes annotated directly (7):
- TGFB1 (transforming growth factor beta 1): involved in, IEA; ISS
- CXCL16 (C-X-C motif chemokine ligand 16): involved in, IEA; IBA
- CCL3 (chemokine (C-C motif) ligand 3): involved in, ISS; IBA
- PDGFA (platelet derived growth factor subunit A): involved in, ISS; IBA
- ARHGEF39 (Rho guanine nucleotide exchange factor 39): involved in, IEA; ISS; IBA
- F2RL1 (F2R like trypsin receptor 1): involved in, IEA; ISS
- PLET1 (placenta expressed transcript 1): involved in, IBA; ISS

Genes annotated directly: involved in, IEA (79):
HGF, GCNT2, EPHB2, ADAM10, CLDN3, ITGB3, SUN2, ROCK2, HBEGF, FER, EGFR, CXCL12, TRIM32, IGF1, CXCR4, FLT1, P2RX4, LAMB1, ADRA2A, GPER1, SNAI2, NEDD9, LEF1, RAP2A, CEP43,
SDCBP, NUMB, ROR2, LAMC2, DDRGK1, PDGFRB, AGER, STAT3, SPAG9, SPRY2, LGR6, KDR, CLDN1, TRADD, PECAM1, EPHA4, RHOC, COL1A1, CDH5, IGSF8, RAB40B, TWIST1, BMP4, PIK3CD, CLEC7A,
GPNMB, NOTCH1, NRP1, THBS1, PPM1F, SMO, IL1B, MYLK, HRAS, BCAR1, EDN1, VSIR, SNAI1, CSF1, CRIPTO, MMP14, AKT1, RUFY3, CLDN4, MAZ, RIPOR1, ACTG1, RHOD, MMP7, MGAT5,
GRN, WNT5B, VEGFC, ADAM17

Genes annotated directly: involved in, IBA; IEA (6):
CCL11, SEMA4D, PTK2B, SACK1H, CCL5, CCL26

Genes annotated directly: involved in, IBA (23):
CCL2, CCL21, CCL4, CCL8, FAM110C, KIT, LOC100297044, LOC504773, LOC508666, LOC616364, P80343, SEMA3A, SEMA3B, SEMA3C, SEMA3E, SEMA3G, SEMA4A, SEMA4B, SEMA5A, SEMA5B, SEMA6C, SEMA6D, XCL2

Genes annotated directly: involved in, ISS; IEA (4):
HSPA5, FGF1, F2R, TRIP6

Genes annotated directly: involved in, ISS (12):
CIB1, CTSH, ELP3, FERMT3, GRB7, ITGB1, MIEN1, MYOC, PAK1, PRKCA, RACK1, VIL1

Further genes annotated to more specific terms (145):
- FN1 (fibronectin 1)
- MET (MET proto-oncogene, receptor tyrosine kinase)
- IL23A (interleukin 23 subunit alpha)
- MIA3 (MIA SH3 domain ER export factor 3)
- DOCK4 (dedicator of cytokinesis 4)
- PRKD1 (protein kinase D1)
- SWAP70 (switching B cell complex subunit SWAP70)
- VEGFB (vascular endothelial growth factor B)
- FGF16 (fibroblast growth factor 16)
- ANGPT1 (angiopoietin 1)
- PTN (pleiotrophin)
- ARHGEF2 (Rho/Rac guanine nucleotide exchange factor 2)
- ARF6 (ADP ribosylation factor 6)
- FBXO5 (F-box protein 5)
- GREM1 (gremlin 1, DAN family BMP antagonist)
- TMSB4 (thymosin beta-4-like)
- TNFRSF18 (TNF receptor superfamily member 18)
- GPLD1 (glycosylphosphatidylinositol specific phospholipase D1)
- PDPK1 (3-phosphoinositide dependent protein kinase 1)
- AKT2 (AKT serine/threonine kinase 2)
- DAB2IP (DAB2 interacting protein)
- PIK3CB (phosphatidylinositol-4,5-bisphosphate 3-kinase catalytic subunit beta)
- GATA3 (GATA binding protein 3)
- CD99 (CD99 molecule)
- TMEM201 (transmembrane protein 201)
- TNFSF18 (TNF superfamily member 18)
- GATA2 (GATA binding protein 2)
- IFNG (interferon gamma)
- HIF1A (hypoxia inducible factor 1 subunit alpha)
- CXCL10 (C-X-C motif chemokine ligand 10)
- EPB41L4B (erythrocyte membrane protein band 4.1 like 4B)
- C1QBP (complement C1q binding protein)
- RELN (reelin)
- CXCL17 (C-X-C motif chemokine ligand 17)
- DOCK8 (dedicator of cytokinesis 8)
- AIF1 (allograft inflammatory factor 1)
- NR4A3 (nuclear receptor subfamily 4 group A member 3)
- CX3CR1 (C-X3-C motif chemokine receptor 1)
- DOCK5 (dedicator of cytokinesis 5)
- ANXA1 (annexin A1)
- TGFBR3 (transforming growth factor beta receptor 3)
- ANGPT4 (angiopoietin 4)
- NIPBL (NIPBL cohesin loading factor)
- HDAC9 (histone deacetylase 9)
- SOX9 (SRY-box transcription factor 9)
- ZC3H12A (zinc finger CCCH-type containing 12A)
- RIPOR2 (RHO family interacting cell polarization regulator 2)
- FUT4 (fucosyltransferase 4)
- PYCARD (PYD and CARD domain containing)
- SEMA6A (semaphorin 6A)
- SIRT1 (sirtuin 1)
- CCR1 (C-C motif chemokine receptor 1)
- FGF10 (fibroblast growth factor 10)
- VEGFA (vascular endothelial growth factor A)
- MSTN (myostatin)
- ZNF580 (zinc finger protein 580)
- WNK1 (WNK lysine deficient protein kinase 1)
- BMP7 (bone morphogenetic protein 7)
- PRKD2 (protein kinase D2)
- NSMF (NMDA receptor synaptonuclear signaling and neuronal migration factor)
- RAB25 (RAB25, member RAS oncogene family)
- VIM (vimentin)
- AGO2 (argonaute RISC catalytic component 2)
- THY1 (Thy-1 cell surface antigen)
- ITGB1BP1 (integrin subunit beta 1 binding protein 1)
- AAMP (angio associated migratory cell protein)
- CD74 (CD74 molecule)
- A0AAA9TJD5
- MADCAM1 (mucosal vascular addressin cell adhesion molecule 1)
- ETS1 (ETS proto-oncogene 1, transcription factor)
- RTN4 (reticulon 4)
- SMOC2 (SPARC related modular calcium binding 2)
- CREB3 (cAMP responsive element binding protein 3)
- FGF2 (fibroblast growth factor 2)
- LYVE1 (lymphatic vessel endothelial hyaluronan receptor 1)
- FUT1 (fucosyltransferase 1)
- WNT5A (Wnt family member 5A)
- PIK3C2A (phosphatidylinositol-4-phosphate 3-kinase catalytic subunit type 2 alpha)
- PDGFB (platelet derived growth factor subunit B)
- HSPB1 (heat shock protein family B (small) member 1)
- RHOJ (ras homolog family member J)
- TREM2 (triggering receptor expressed on myeloid cells 2)
- GLIPR2 (GLI pathogenesis related 2)
- FGF18 (fibroblast growth factor 18)
- HDAC6 (histone deacetylase 6)
- RREB1 (ras responsive element binding protein 1)
- INSL3 (insulin like 3)
- PIK3CG (phosphatidylinositol-4,5-bisphosphate 3-kinase catalytic subunit gamma)
- EDN2 (endothelin 2)
- MTOR (mechanistic target of rapamycin kinase)
- HDAC7 (histone deacetylase 7)
- ACVR1B (activin A receptor type 1B)
- FERMT1 (FERM domain containing kindlin 1)
- RHOA (ras homolog family member A)
- LOC529196 (C-C chemokine receptor type 1-like)
- PGF (placental growth factor)
- ABL1 (ABL proto-oncogene 1, non-receptor tyrosine kinase)
- FOXC2 (forkhead box C2)
- SP1 (Sp1 transcription factor)
- EMC10 (ER membrane protein complex subunit 10)
- SRPX2 (sushi repeat containing protein X-linked 2)
- JAM2 (junctional adhesion molecule 2)
- P4HB (prolyl 4-hydroxylase subunit beta)
- HMOX1 (heme oxygenase 1)
- PLCG2 (phospholipase C gamma 2)
- FGF7 (fibroblast growth factor 7)
- TEK (TEK receptor tyrosine kinase)
- FADD (Fas associated via death domain)
- CRKL (CRK like proto-oncogene, adaptor protein)
- ASCL2 (achaete-scute family bHLH transcription factor 2)
- ATP5F1A (ATP synthase F1 subunit alpha)
- TGFB2 (transforming growth factor beta 2)
- SHTN1 (shootin 1)
- DMTN (dematin actin binding protein)
- SRC (SRC proto-oncogene, non-receptor tyrosine kinase)
- FUT7 (fucosyltransferase 7)
- OXSR1 (oxidative stress responsive kinase 1)
- PLPP3 (phospholipid phosphatase 3)
- BSG (basigin)
- MCU (mitochondrial calcium uniporter)
- CD40 (CD40 molecule)
- ZP3 (zona pellucida glycoprotein 3)
- RHOB (ras homolog family member B)
- MMP9 (matrix metallopeptidase 9)
- RAPGEF2 (Rap guanine nucleotide exchange factor 2)
- LGMN (legumain)
- BMPR2 (bone morphogenetic protein receptor type 2)
- CCR2 (C-C motif chemokine receptor 2)
- FGFBP1 (fibroblast growth factor binding protein 1)
- RAC1 (Rac family small GTPase 1)
- RIN2 (Ras and Rab interactor 2)
- PLCG1 (phospholipase C gamma 1)
- NCKAP1L (NCK associated protein 1 like)
- S100A14 (S100 calcium binding protein A14)
- SYDE1 (synapse defective Rho GTPase homolog 1)
- KIF20B (kinesin family member 20B)
- ZNF609 (zinc finger protein 609)
- DNM1L (dynamin 1 like)
- PTPRC (protein tyrosine phosphatase receptor type C)
- PRKCE (protein kinase C epsilon)
- CMKLR1 (chemerin chemokine-like receptor 1)
- IGFBP5 (insulin like growth factor binding protein 5)
- MAPRE2 (microtubule associated protein RP/EB family member 2)
- DDR2 (discoidin domain receptor tyrosine kinase 2)
- CCR6 (C-C motif chemokine receptor 6)

GO term: positive regulation of cell migration
Any process that activates or increases the frequency, rate or extent of cell migration.
Identifier: GO:0030335
Synonyms: up regulation of cell migration; up-regulation of cell migration; upregulation of cell migration
Parent terms: is a regulation of cell migration; is a positive regulation of cell motility
Regulates: positively regulates cell migration
Child terms with annotated genes: positive regulation of leukocyte migration (60); positive regulation of endothelial cell migration (66); positive regulation of epithelial cell migration (28); positive regulation of fibroblast migration (5); positive regulation of smooth muscle cell migration (9); positive regulation of trophoblast cell migration (4); positive regulation of wound healing, spreading of epidermal cells (3); positive regulation of glial cell migration (2); positive regulation of substrate-dependent cell migration, cell attachment to substrate (1); positive regulation of cell chemotaxis to fibroblast growth factor (3); positive regulation of cardiac neural crest cell migration involved in outflow tract morphogenesis (3); positive regulation of mesenchymal stem cell migration (1); positive regulation of hematopoietic stem cell migration (1); positive regulation of metanephric mesenchymal cell migration (2); positive regulation of neuron migration (10)
